# hsa-miR-626

Organism: Homo sapiens
Source: Harmonizome dataset TargetScan Predicted Nonconserved microRNA Targets
Set type: microRNA
Association: target gene-microRNA associations predicted using nonconserved miRNA seed sequences
Measurement: association by computational motif search

microRNA 626. microRNAs (miRNAs) are short (20-24 nt) non-coding RNAs that are involved in post-transcriptional regulation of gene expression in multicellular organisms by affecting both the stability and translation of mRNAs. miRNAs are transcribed by RNA polymerase II as part of capped and polyadenylated primary transcripts (pri-miRNAs) that can be either protein-coding or non-coding. The primary transcript is cleaved by the Drosha ribonuclease III enzyme to produce an approximately 70-nt stem-loop precursor miRNA (pre-miRNA), which is further cleaved by the cytoplasmic Dicer ribonuclease to generate the mature miRNA and antisense miRNA star (miRNA*) products. The mature miRNA is incorporated into a RNA-induced silencing complex (RISC), which recognizes target mRNAs through imperfect base pairing with the miRNA and most commonly results in translational inhibition or destabilization of the target mRNA. The RefSeq represents the predicted microRNA stem-loop. [provided by RefSeq, Sep 2009] (NCBI Entrez Gene Database, 693211)

Genes (333):
LPA, KCNJ16, SMCP, OR4C11, VCAN, STX12, ZNF829, ADAM9, RBBP4, FIP1L1, HEPH, TRIM23, TIPARP, MAP3K8, MFAP5, ZIM3, HPRT1, LRTOMT, FBXL5, ZNF747, KEAP1, LILRA2, KDM8, THNSL1, PTPRO,
IFRD1, CDH15, ZNF786, ABCB5, NFE2L3, GSTM4, GJB2, PRPSAP1, KDM1B, MMP16, DUSP4, RNASE6, REEP1, AKT2, KSR1, CA1, PIK3C2G, NR4A3, WDR35, SNX7, XPOT, MYO10, CEP19, F2RL2, PUS7,
ABCG1, PHEX, NR2E3, CA3, PTGFR, IPPK, ZNF516, ZFP1, SAMD9, MOSPD1, TFF3, SCAMP1, SH2D2A, MYO15A, CAMSAP1, DHX40, ERBIN, TMEM18, METTL2B, KIAA1549, CDCA7L, ATOSB, TRIM37, TMPRSS11E, ATAT1,
INTS11, WDR19, BACH1, TMEM202, ACACB, GPD2, PAIP2, IFNGR2, SEMA3C, DAW1, NR0B2, NCKAP5, KCNJ13, GK, TNFSF8, SNX18, WDR72, TMEM182, C9orf57, LDLRAD3, DCAF4L2, MB, MSANTD3, KCNK16, SMS,
ZNF155, KRTAP5-9, TRAF1, GSPT1, IFIT5, PLEK, IFT22, REXO2, NDST3, XG, ITK, DSTYK, ABHD15, MLH3, COQ5, AANAT, PEX6, BACH2, UBXN2A, FERRY3, LRRC75A, SDC2, TMPRSS11BNL, ZNF76, GFI1,
TMEM52B, STEAP4, CORIN, SPON1, STK33, SLC17A4, TCOF1, KRAS, CCDC69, RUBCNL, B4GALT7, BAALC, FAT3, NFYA, ARB2A, HARS2, GJA5, F11R, FOXA2, PCDHA9, PRKN, TYW1, INO80D, CD300E, PALD1,
S100B, MAGI1, TMPRSS11F, ARHGAP18, PLEKHG5, PRDM7, PAPOLB, ZNF449, YARS2, UBXN7, COL4A5, UPK1B, DNAJB7, ABCD1, IL20RB, FAM219B, COL9A1, CBFA2T3, EYA4, CLEC4F, TMEM222, ALDH5A1, MAPK4, ZNF592, DTNA,
SHCBP1, STAT6, CNTNAP3B, MKNK1, KCNJ1, YBX2, COL17A1, HOXC11, KDM5C, CDHR3, ST6GAL1, MUC17, IFT20, MS4A7, TNFSF13B, CNGB1, FRAS1, TYW1B, RUBCN, KMO, PLEKHG7, MKRN1, UBE2D4, PSAP, RCOR1,
GLYAT, RELT, C4orf46, ZNF182, KCTD10, RBP5, ALG10, KIF12, MYO5B, ST3GAL1, WNT3, ZCCHC24, CSNK1G3, TKFC, IQSEC1, TANC1, UMODL1, SPZ1, ALG12, ZSCAN2, ZC3H14, HOXC4, NCEH1, LOC253044, RAB24,
SOFU1, BIRC5, WDR6, FNDC7, SNX22, NOL9, PKDREJ, NUP62CL, BCL2L11, NBPF4, TOMM22, MTARC1, ST6GALNAC2, TMEM267, CHMP1B, OGFOD3, SUCLG2, HPGDS, ELAVL3, NR3C1, TMUB2, FOXI1, RAPGEF5, GFOD1, TNFSF14,
RFTN2, GALNS, FZD1, CCDC77, TYRO3, NTM, HCN1, NETO1, FKBP9, FBN3, PCDH19, FEM1A, SIRPA, SEPHS1, SFXN5, CHKA, RDX, RHOBTB3, PSG1, DCANP1, POC1B-GALNT4, FBXL18, LRRFIP2, REPIN1, GALNT4,
CMPK2, ARHGEF15, CD86, ZNF469, DDHD2, MAN2A1, OPALIN, SDR16C5, IL17RD, DHRS12, DPY19L3, ATP1B4, SMIM10, NALF2, PRKAB1, CHRND, SMAD9, POGLUT3, SPSB4, RFC5, IL4R, RPH3A, HCLS1, RALGAPB, KCNN1,
EPB41L5, CCP110, DNAJC25-GNG10, GNG10, MTNAP1, ZNF3, LNPK, ADPGK, SUCLG1, RASSF1, CLCN6, ST6GALNAC3, DCAF12, SPTLC3, NOTUM, SPOPL, PPARGC1A, ACP1, CCDC97, DENND4A, CDRT15L2, FNDC9, CCDC152, ATXN7, LRATD1,
ANKRD42, CACFD1, GTF2H3, ANHX, NBPF14, ADM2, SLC2A12, MBP

Link: http://www.targetscan.org/cgi-bin/targetscan/vert_70/targetscan.cgi?mirg=hsa-miR-626
